# hyperphosphaturia

Organism: Homo sapiens
Source: Harmonizome dataset HPO Gene-Disease Associations
Set type: phenotype
Association: gene-phenotype associations by mapping disease genes to disease phenotypes
Measurement: association by data aggregation

An increased excretion of phosphates in the urine. (Human Phenotype Ontology, HP_0003109)

Genes (20):
- ALDOB (aldolase, fructose-bisphosphate B)
- ATP7B (ATPase copper transporting beta)
- CASR (calcium sensing receptor)
- CLCN5 (Cl-/H+ antiporter 5)
- COA5 (cytochrome c oxidase assembly factor 5)
- COX10 (cytochrome c oxidase assembly factor heme A:farnesyltransferase COX10)
- COX14 (cytochrome c oxidase assembly factor COX14)
- COX20 (cytochrome c oxidase assembly factor COX20)
- COX6B1 (cytochrome c oxidase subunit 6B1)
- EHHADH (enoyl-CoA hydratase and 3-hydroxyacyl CoA dehydrogenase)
- FASTKD2 (FASTK mitochondrial RNA regulator 2)
- HRAS (HRas proto-oncogene, GTPase)
- KRAS (KRas proto-oncogene, GTPase)
- NHERF1 (NHERF family PDZ scaffold protein 1)
- OCRL (OCRL inositol polyphosphate-5-phosphatase)
- PET100 (PET100 cytochrome c oxidase chaperone)
- PTH1R (parathyroid hormone 1 receptor)
- SLC2A2 (solute carrier family 2 member 2)
- SLC34A1 (solute carrier family 34 member 1)
- TACO1 (translational activator of cytochrome c oxidase I)

Link: http://compbio.charite.de/hpoweb/showterm?id=HP:0003109
